GO term: pantetheine-phosphate adenylyltransferase activity
Species: Aspergillus nidulans FGSC A4
Database: Gene Ontology annotations
Description: Catalysis of the reaction: ATP + pantetheine 4'-phosphate = 3'-dephospho-CoA + diphosphate.
Identifier: GO:0004595
Synonyms: ATP:pantetheine-phosphate adenylyltransferase activity; phosphopantetheine adenylyltransferase activity
Parent terms: is a adenylyltransferase activity
Aspect: molecular function
Evidence codes: IBA biological aspect of ancestor

Genes annotated directly: enables, IBA (6):
- ANIA_01694 (putative pantetheine-phosphate adenylyltransferase)
- ANIA_02473 (DUF3431 domain-containing protein)
- ANIA_07754 (DUF3431 domain-containing protein)
- ANIA_08443 (DUF3431 domain-containing protein)
- ANIA_10196 (DUF3431 domain-containing protein)
- ANIA_11033 (DUF3431 domain-containing protein)
